# SC-8023 (IFI16)

Organism: Homo sapiens
Source: Harmonizome dataset NURSA Protein Complexes
Set type: protein complex
Association: protein-protein complex associations by identification of protein in complex recovered using IP-MS
Measurement: protein complex by immuno-precipitation followed by mass spectrometry

Genes (325):
SEC24C, GTF2I, HSPA5, PRDX6, CCT4, SMARCC2, NIBAN2, OGDH, SUPV3L1, U2AF1, SOD1, PSMB1, RAB1B, CCT3, SRP19, SAR1A, TCP1, APRT, ARPC4, TOP2B, UBE2L3, PIN1, SF3B3, CPT1A, EEF1A1,
P4HB, PYGB, HNRNPM, ALDH18A1, VPS35, SF3A1, SEPTIN9, NES, RPS7, PUM1, ARF1, ILF3, SYNCRIP, CSTF3, JUP, HSPH1, RFC3, RUVBL1, RFC5, PABPC4, HSPA6, AHNAK, PRDX1, PPIF, EIF3B,
SRI, TCERG1, CPSF6, SMARCA4, HSPB1, HDAC2, RCC2, ANXA2, RAB35, H2BC3, TCOF1, RARS1, NUMA1, DSP, NUDT21, PRDX2, TKT, SART1, IQGAP1, WDR1, SND1, MTREX, ATP5PB, MANF, AIFM1,
RPLP0, ACTN4, PCBP1, UBA1, UQCRFS1, APOO, MYH9, PFKL, PSMB3, PKM, TNPO2, DHX15, HSPA4, HSPA8, CAST, HSP90AA1, GAPDH, EZR, KPNB1, LOC650157, RHOA, RAB10, DDX39A, RBM8A, EBNA1BP2,
ATAD3C, SFPQ, YARS1, SMC1A, PARP1, DDX5, PARK7, RDX, MAD1L1, XRCC6, HSPA1A, UBE2V2, GSTM3, QARS, HSP90AB1, LMNA, RPL10A, DDX21, BTF3, ACTB, EVI5, PNPT1, RUVBL2, PBRM1, CANX,
RPN1, TUBB, MYO18B, TUBA1C, MTHFD1, EIF4A1, HPRT1, RBMX, SF3B1, ARF6, DPYSL2, HNRNPUL2, SCAF4, RPS3, GMIP, RPL12, AP2A2, RPL11, CCAR1, TFAM, MAP4, DCD, NDUFV2, PLEC, ALYREF,
PUF60, KARS1, XRCC5, AMH, HNRNPU, G3BP1, DDX17, TUBB4B, LMNB1, RPS8, P4HA1, VCP, LRPPRC, SHROOM3, CSRP1, PSPC1, PPIB, H2AC14, MKI67, SMARCE1, IPO5, SOD2, LMNB2, HRNR, SDHA,
CCT5, RFC4, ARPC3, RPL7A, PCMT1, PTGES3, SNX2, NPM1, EHD3, SMC3, LDHA, TPR, NOC2L, RAP1A, CSE1L, EXOSC10, CUL4B, EXOSC2, KHSRP, PDIA4, SF3B2, SEC22B, PPIA, KDM1A, CLTC,
CAMK2B, LYZ, ABCF1, PDZD2, TRIM28, DPYSL3, HSPA1L, POLR2E, HK1, VCL, NOP56, HSPD1, THOC2, RPL23A, RFC2, CCT7, RPS10, NARS1, MCTS1, EEF1G, PRPF3, HNRNPA2B1, TPT1, NACC1, EEF2,
PRPF31, API5, DNMT1, PLS3, EHD4, SMARCA5, RPS3A, EIF5A, SF3A3, ENO1, PGM1, HYOU1, RAB14, CFL1, TOP2A, TFRC, SRP14, MATR3, GSTP1, PRDX3, CBX3, NPEPPS, HADHA, CFL2, MYO1B,
SYMPK, FARSB, ANPEP, PCBP2, PYGL, HNRNPH1, PDCD6IP, NME1-NME2, NUCLEOLIN, CCDC25, GNPNAT1, ASAP2, FUBP1, TOP1, TARS1, HNRNPK, FLNA, LONP1, RPS4X, ANXA6, NPLOC4, MSN, TUBB3, NOP58, EHD1,
NOLC1, DSG1, ACP1, NONO, RBM25, RAB1A, ABCE1, HPCAL1, CDC5L, RANGAP1, CCT8, NDUFS8, WDR5, RPL7, FLNB, ATP5PD, RBBP4, RAB11A, TARDBP, BAHCC1, PTBP1, TOMM70, TAGLN2, EIF5B, RRBP1,
PRPF19, IFI16, GANAB, PDIA3, ACADVL, HSD17B4, BAX, ATP5PO, STIP1, HSP90B1, HDAC1, HSPA9, AGR2, MYL12A, MRPL12, IRAG2, DDX19B, STMN1, LARS1, CTNNBL1, DSTN, PDLIM5, EIF6, DDX42, USP39
